MYRF (myelin regulatory factor)
Homo sapiens, ChEA3 tissue library, urinary

Content: genes co-expressed with the factor in samples of this tissue

Co-expressed genes (300):
P3H2, RP11-885L14.1, PAX8, SIRPA, SLC25A29, ATP11A, AGRN, NPR1, CLSTN3, CLCN7, LOXL2, NR1H4, RIPOR1, ADCY6, KCND1, NRBP2, FAM234A, ZNF608, PAM, HKDC1, THBS3, PTPRJ, MMP24, ZNF736P12Y, RP11-203M5.6,
RP11-652G5.2, HNF1B, DRAM1, GALNT14, ZNF736P4Y, TLR3, AMPD2, NRP1, ATP10A, ANXA4, LTO1P1, BEND7, OS9, DNM1, PGAM1P1, LRRN4, GUSB, ABCC2, MSH5-SAPCD1, NYX, TFE3, HAVCR1, ZMIZ2, OR10Y1P, ELFN2,
TRGVA, SMIM23, HSPA12A, TMEM44, EPDR1, U47924.6, IGFBP7, CHST9, PROS1, HSD3B7, MAN2A2, TEX14BP, XXBAC-BPG170G13.31, DSCAML1, DENND6B, SPP1, PAPLN, GPR108, ARHGEF17, GLIS2, OOSP1P2, MNMIP1, C1RL, LZTS2, TTLL6,
MICAL3, DDX43P3, VWA7, RUSF1, LAMC3, ENO2, MGLL, KIRREL1, COL18A1, BCO1, ALDH1A1, IFT122, ADORA1, CUEDC1, RAPGEF3, LMNTD2, CDH2, SYT13, GAL3ST1, FHOD3, XKR7, SBK2, SPATA20, NEK6, SLC4A2,
TPCN1, PCSK4, CLSTN1, ALPK2, HCFC1R1, TGFA, GRIK5, SNX10, SPNS1, FAM20C, UBQLNL, UBE2V1P3, PON2, TCTN2, PLA2G15, DNAJC22, MED28P2, ERAP1, PDGFC, MGAT4B, SORBS3, OLFM5P, LTBP4, SLC17A2, TSPAN4,
PLXNB2, ZSWIM8, FGFR1, LAMB2, PLCB4, DOK4, NAV2, PDPR, NMNAT1P3, ARSL, SALL1, RNF215, VLDLR, CERS2, WDR91, L1CAM, ZFYVE27, LLNLF-173C4.1, BIRC3, SPINK13, ITGB5, ROBO3, CLIP2, EPS8L2, AC011043.1,
PNPLA6, AMOTL2, AC007326.12, FUT4, GAS2L3, LMF2, SFXN3, GPR162, KCTD14, PPFIA4, NBPF8, TAF1C, TTYH3, FGFR4, ITGB3, SLC39A13, EVC, LRRC75B, BMP1, EFEMP2, SSC5D, BCRP3, CNTNAP1, WWC1, MAPK8IP3,
PSMB8, PITPNM2, KCNMA1, INPPL1, ZBTB46, PHC2, ABCA2, OSMR, TRIM55, LDB1, MAPK11, PCDHGC3, CCM2L, VASN, RUSC2, HLA-H, TNS2, FIGNL2, ARHGAP42, RBCK1, HNF4G, KCP, TMEM139, P3H3, CALR,
VXN, SPNS2, MLEC, EML3, GGT7, HOXA9, RPL13AP20, VPS52, HEXA, GPRC5B, COG7, NLGN2, GANAB, ST6GALNAC6, HYI, HMGN2P47, JMJD8, RP11-735A19.3, PISD, ZDHHC7, BET1L, NAA60, POMT1, TRIP10, EDIL3,
CARHSP1, MXRA8, OGFOD2, RCN1, FXYD6-FXYD2, SLC48A1, TNC, LAMB1, NEURL4, GAS6, ITFG1, CDK3, ARFGAP1, RNF185, PRKCSH, ARHGEF40, NFKB2, RP11-100G15.7, ADAMTS3, SLCO4C1, AC006987.5, HGS, SYNPO, CFAP91, TIMP2,
HOXA3, SEC16B, SLC17A3, CDH6, NIPA2P1, RP11-65B7.2, VPS9D1, LTBP3, TSPAN12, NRN1L, CUL7, DGCR5, RGS14, CLCN6, DCDC2, APBB1IP, NNMT, SSPOP, SEMA3B, GFRA1, SEC14L6, AC007326.9, SAPCD1, RAB19, HCG9P5,
CTNS, RXRB, GLYATL1P2, MST1, CTSL3P, UGCG, ACADVL, CX3CL1, LIAT1, DERA, CACFD1, LATS2, PCDHGA3, NPEPL1, CHRD, LAP3, RASAL1, C1QL1, CDK10, HLA-K, DHX58, PHF1, SGCE, UNC119B, RP11-1180F24.1
